Organism: Homo sapiens
Source: DSigDB
Evidence: PubChem bioassay activity

Targets (4):
- EHMT2 (euchromatic histone lysine methyltransferase 2): Potency 1.0 uM
- GMNN (geminin DNA replication inhibitor): Potency 19.9526 uM
- STK33 (serine/threonine kinase 33)
- THPO (thrombopoietin): Potency 1.5849 uM

Compound: N-ethylmaleimide
